Gene list: hsa-miR-449b
Species: Homo sapiens
Database: Harmonizome dataset TargetScan Predicted Nonconserved microRNA Targets
Link: http://www.targetscan.org/cgi-bin/targetscan/vert_70/targetscan.cgi?mirg=hsa-miR-449b
Set type: microRNA
Association: target gene-microRNA associations predicted using nonconserved miRNA seed sequences
Measurement: association by computational motif search

Genes (378):
KLRK1, LRPAP1, KDM5D, CYREN, CALB1, B3GALNT1, MOAP1, EPS15L1, PFKM, SPICE1, KLF6, GINS3, ASB4, LPO, S1PR3, ARHGEF33, SSX5, KLRC4-KLRK1, KLF4, RUFY2, ARHGDIB, PLET1, ZNF551, DPYD, DNM1L,
CEP19, LRRFIP1, BTBD18, SACK1A, ZSCAN9, NFATC4, KRI1, ACSM2A, MAP7D3, FUCA2, THUMPD3, FAM162B, CHM, XYLT1, UCP3, SIRPB1, SNAI1, P2RY14, CCDC85A, TWIST2, MED8, NOP2, KMT5B, TM7SF3, STAB2,
HTR2A, GLRX5, TMEM35A, PTGIS, EME1, GBA3, ZSCAN22, MRPL17, KCNK9, ZNF844, PLPP5, ZNF285, PLN, OVOL2, MAOA, ZBTB9, PRKCQ, LHCGR, RAD9B, MBLAC1, TMTC3, RTL6, SF3B3, PXDC1, TMEM59L,
ZFP41, STMN1, LDAH, ATG5, RECK, NR1I2, NSD2, ZSWIM5, TEKT4P2, RASL12, SDR9C7, CHST3, NETO2, UCN2, GSDMB, ZNF16, ISY1, TRIM21, AGTR1, PPP1R8, LIN28A, FBXO16, PAQR8, HOXA13, HIP1,
DGAT1, ACE, CDC23, COMMD9, KCNJ8, MID1, PEX3, CARINH, MFAP4, SWT1, CHD3, GMIP, KRTAP10-7, TMEM25, TGFA, TMEM234, PPARG, OAZ2, COL4A4, SMCO1, GPR156, KBTBD12, PMF1, PRKCB, PRKCH,
CFAP251, CNTNAP4, DPH6, PRLR, USP54, FKBP9, RNASEL, CCL22, UBA5, HMGCS1, ZNF672, UBL4A, YDJC, GP5, CBX3, PVR, BCL6, MPV17L2, CALCOCO2, EI24, TPCN2, WFDC5, ADGRF2P, PTRH1, HGH1,
FOSL1, UACA, NAIP, GNPDA1, FOXJ2, METTL1, TRMT61A, ACKR1, ABCC12, PNMA3, LELP1, PROZ, FAM167A, DMAC2, POU6F1, CDH13, SLC15A5, LYST, SCUBE2, ZNF530, TRIM62, PPIL2, DOCK9, ALS2CL, GPHB5,
FXYD6-FXYD2, RBM28, NRP2, TSSC4, TUBA3C, MAPRE2, SMIM24, ICOSLG, SNX9, SPEN, PGD, SLX9, FXYD2, PRSS21, BRAT1, NLRC5, GJD3, NMUR1, UBE2NL, CXCL10, PAQR7, NAT10, BCO2, PAFAH2, GATA3,
BCCIP, KCNC3, SLC35E2A, CHST13, ENAM, ARMC5, TMEM130, KLK13, PUS7L, FUT5, PLIN4, HLA-DQA1, NDUFAF6, FAM131B, SRC, PLPBP, ESYT3, C12orf57, TMEM167A, APLNR, POLR2J3, DAPK2, MYOCD, RAB4A, HCN3,
DBNDD1, WNT9B, LRRC46, LIMD2, HNF4A, PLA2G2F, ING3, GBP5, FBXW10B, SERPINB2, ANKRD23, LYPD8, RNF182, HACE1, CYB5R5, SELPLG, ANKS1A, DPP9-AS1, ASXL2, KLHDC7A, ZNF831, RHOJ, GRAPL, MFSD12, MFN2,
TSEN15, SFXN2, GARIN1B, ZNF628, IL21R, BET1, MARCKS, LPAR2, FUT1, THBD, ELMO1, DSC3, MDFIC, PNPLA8, PALLD, UQCRQ, FRA10AC1, STRAP, BBS1, TPD52L3, DNAJC16, TIGD6, COL26A1, KLRD1, INPP5B,
TGS1, ULBP2, FKBP1B, ZNF821, LZTS2, CHST10, PSMD5, TNFSF14, TMEM79, CDS2, TEDDM1, IL10RB, TMEM141, IKBKE, DYNC1LI1, RSPO1, MRPL10, NQO1, OPN4, HPSE, FRK, ECE1, IGF2BP3, BSPRY, CLIP3,
DAG1, SCNN1G, RNPS1, SFT2D3, CD99L2, UBN2, RASGEF1C, LPCAT1, PCBP4, HNF1A, RAD23B, CIAO1, C10orf88, C2CD2, PCSK7, CAPN9, DKK1, F8, STING1, SYT15, MYB, MYO1C, ZNF324, FAM234A, CYB561A3,
TDRD6, FOXR2, WIPI2, IFI35, PTPRB, XBP1, HERC6, DLX1, ARPIN, OLFML1, PRMT2, ZBTB42, JAZF1, CELF3, TUFT1, SNCA, PLCB1, GPR107, ACTR8, GRK6, CDKL2, MS4A2, DMRTC1, UNC5A, BORCS8,
ZDHHC8, SLITRK4, LGR4, GALNT10, SPRR2G, GLTP, LPIN3, DMRTC1B, RNF170, EPHA4, PSME1, ZNF766, CLIC5, LINC02915, MRPL33, CCR1, SPATA12, CXCR1, HMGN4, POLR2F, METTL4, PYDC1, ZHX2, SLC38A1, SLX4,
GYPE, TUBB1, CFTR
